Gene set: abnormal hematopoietic cell number
Species: Mus musculus (genes given as human orthologs)
Database: Harmonizome dataset MPO Gene-Phenotype Associations
Description: any anomaly in the expected number of cells of the hematopoietic lineage (Mammalian Phenotype Ontology, MP_0011180)
Link: http://www.informatics.jax.org/searches/Phat.cgi?id=MP:0011180
Set type: phenotype
Association: gene-phenotype associations from phenotyping studies of knockout mice
Measurement: association by various assays depending on phenotype

Genes (1280):
ABCA1, ABCB1, ABCC10, ABCG1, ABCG5, ABL1, ABRAXAS2, ACE, ACKR3, ACKR4, ACP2, ACSL3, ACSL4, ACVR2A, ADA, ADAMTS13, ADCYAP1, ADD1, ADD2, ADGRB1, ADGRE1, ADGRE5, ADGRF5, ADIPOQ, ADRM1,
AFF1, AGER, AGL, AGO2, AGR2, AGTR1, AHSP, AICDA, AIF1, AIM2, AIRE, AKAP13, AKAP9, AKR1A1, ALAS2, ALG13, ALOX15, ALPL, AMPD3, ANK1, ANKRD11, ANPEP, ANXA7, AP1G1, APC,
APEX2, APOE, AR, ARHGAP15, ARHGDIA, ARHGDIB, ARHGEF1, ARHGEF4, ARHGEF5, ARHGEF6, ARID3A, ARID4A, ARID5A, ARID5B, ARL4D, ARRB2, ASL, ASNS, ASPM, ASXL1, ATAD5, ATF2, ATG16L2, ATM, ATP11C,
ATP4A, ATP6V0A1, ATP7B, ATP8A1, ATR, AVPR1A, B2M, B3GNT5, B3GNT6, B4GALT1, B9D1, BACH2, BAD, BAG1, BAG3, BAK1, BANK1, BATF, BATF3, BAX, BBC3, BBS5, BCL10, BCL11A, BCL11B,
BCL2, BCL2L1, BCL2L11, BCL3, BCL6, BCL6B, BCLAF1, BCR, BGLAP, BHLHE40, BHLHE41, BIRC2, BIRC3, BLNK, BMAL1, BMF, BMP4, BNIP3L, BRAF, BST1, BTK, BUB1, BUB1B, C1GALT1, C1orf198,
C3, C3AR1, C4A, C5AR1, CACNB4, CACYBP, CADM1, CAMK4, CAMP, CARD11, CARMIL2, CARTPT, CASP3, CASP8, CBFA2T3, CBFB, CBL, CBX7, CCBE1, CCDC171, CCL11, CCL13, CCL19, CCL25, CCL3L3,
CCL5, CCNB2, CCND3, CCR1, CCR10, CCR2, CCR3, CCR4, CCR5, CCR6, CCR7, CCR9, CD101, CD19, CD1D, CD200, CD207, CD22, CD247, CD27, CD274, CD28, CD300A, CD320, CD33,
CD34, CD36, CD3D, CD3E, CD3G, CD4, CD40, CD40LG, CD44, CD47, CD48, CD5, CD59, CD5L, CD69, CD7, CD70, CD72, CD74, CD79A, CD79B, CD81, CD83, CD84, CD86,
CD8A, CD8B, CDH17, CDH5, CDK5RAP2, CDK6, CDKN1A, CDKN1B, CDKN1C, CDKN2A, CDKN2B, CDKN2C, CDS2, CEBPA, CEBPB, CEBPE, CELSR1, CERK, CHD2, CHD7, CHI3L1, CHRNA7, CHRNA9, CHRNB2, CHST1,
CHST3, CIAPIN1, CIITA, CISH, CLCA1, CLCN7, CLDN18, CLEC10A, CLEC1B, CLEC2D, CLEC4D, CLEC4E, CLEC4G, CLIC1, CLK1, CMKLR1, CNN2, CNOT3, COL10A1, COL4A1, COL4A2, COL4A3, COL4A5, COMMD3-BMI1, CORO1A,
CPA3, CPAP, CR2, CREBBP, CRIP3, CRLF2, CRLF3, CRTAM, CSF1, CSF1R, CSF2RB, CSF3, CSF3R, CTCF, CTLA4, CTNNA2, CTNNB1, CTSD, CTSE, CTSG, CTSK, CTSV, CUX1, CX3CL1, CX3CR1,
CXCL10, CXCL12, CXCL14, CXCL16, CXCL6, CXCR2, CXCR4, CXCR5, CYBC1, CYCS, CYLD, CYP19A1, CYP1A1, CYP27B1, CYTIP, DAP, DAPP1, DCBLD2, DCC, DCK, DCLRE1C, DDX27, DEF6, DGKA, DGKZ,
DIAPH1, DIDO1, DKC1, DKK2, DKK3, DLK1, DLL1, DMTF1, DMTN, DNASE1L2, DNASE2, DNMT3B, DNTT, DOCK2, DOCK8, DOK3, DSG3, DTNBP1, DTX1, DUSP1, DUSP10, DUSP4, DZANK1, E2F1, E2F2,
E2F4, EBF1, EBI3, EDC4, EEF1A2, EGFR, EGLN1, EGR1, EIF2B5, ELF4, ELK4, ELMO1, ELMOD1, EN1, ENC1, ENTPD1, ENTPD7, EOMES, EP300, EP400, EPAS1, EPB41, EPB42, EPM2A, EPO,
EPOR, EPS15, ERCC2, ERG, ESR1, ESR2, ESRRA, ETS1, EWSR1, EXOC6, F2RL1, F3, FADS1, FAHD2B, FAM53B, FANCA, FANCC, FARP2, FARSA, FAS, FASLG, FASTK, FBLIM1, FBN1, FBXL3,
FBXO11, FBXO7, FBXW7, FCER1A, FCER1G, FCGR2A, FCGR2B, FCMR, FECH, FERMT3, FES, FFAR2, FGF2, FGF23, FGFR3, FGFRL1, FGG, FHIT, FLI1, FLNA, FLT3, FLT3LG, FLVCR1, FNIP1, FOS,
FOSL2, FOXN1, FOXO3, FOXP1, FOXP2, FOXP3, FOXQ1, FPR2, FSHR, FUS, FUT4, FYB1, FYN, FZD9, G6PC3, G6PD, GAB2, GABPA, GADD45A, GALC, GALNT1, GALR2, GAPT, GATA1, GATA3,
GCLC, GCNT1, GCNT2, GCNT4, GFI1, GFI1B, GFUS, GGT1, GHRHR, GIMAP1-GIMAP5, GIMAP6, GIT2, GJD4, GNAI2, GNMT, GNPTAB, GNRH1, GON4L, GP1BA, GP1BB, GP9, GPC2, GPER1, GPI, GPR15,
GPR183, GPR55, GPR68, GPR83, GPRC5C, GPSM3, GRAP, GRAP2, GRHL3, GSE1, GSN, GSTA3, GSTZ1, GSX1, H2AX, HAVCR1, HAX1, HBA1, HBP1, HBZ, HCK, HCLS1, HCST, HDC, HELLS,
HEPH, HGF, HIRA, HIVEP2, HIVEP3, HK1, HLA-A, HLA-DMA, HLA-DOA, HLA-DQA1, HLA-DQB1, HLA-G, HMGB3, HMGN5, HMOX1, HNRNPLL, HOXB4, HP1BP3, HPRT1, HR, HRG, HRH1, HSD17B11, HSPG2, HTR3A,
HTRA2, HYAL2, IAPP, ICAM1, ICOS, ID1, ID2, ID3, IDE, IDO1, IER3, IFI44, IFITM1, IFNAR1, IFNAR2, IFNB1, IFNE, IFNG, IFNGR1, IFT20, IGHD, IGHG1, IGHM, IGKC, IGLC1,
IGLL1, IKBKG, IKZF1, IKZF3, IL10, IL10RB, IL13, IL13RA1, IL15, IL15RA, IL17A, IL17C, IL17F, IL17RA, IL17RB, IL18, IL1R1, IL1RN, IL2, IL20RB, IL21, IL21R, IL22, IL23A, IL25,
IL27RA, IL2RA, IL2RB, IL2RG, IL33, IL33R, IL34, IL36R, IL36RN, IL4, IL4R, IL5, IL5RA, IL6, IL6ST, IL7, IL7R, IL9R, IMPDH2, ING1, INHA, INPP4B, INPP5D, INS, IRAK3,
IREB2, IRF1, IRF2, IRF4, IRF8, IRS1, ITFG2, ITGA2B, ITGA4, ITGA6, ITGAD, ITGAE, ITGAL, ITGAM, ITGB2, ITGB3, ITGB5, ITGB6, ITGB7, ITK, ITPKB, JAG2, JAK1, JAK2, JAK3,
JAM3, JARID2, JCHAIN, KAT6A, KAZN, KCNE2, KCNJ12, KDELR1, KDM4C, KDM5A, KDM8, KERA, KIAA1549L, KIFAP3, KISS1R, KIT, KITLG, KL, KLF1, KLF13, KLF15, KLF3, KLHDC2, KLHL6, KLRK1,
KMT2A, KMT2E, KMT5B, KPNA1, KPTN, KRAS, LAG3, LAIR1, LAMA2, LAMA4, LAMC3, LAT, LAT2, LBR, LCAT, LCK, LCN2, LCP2, LDHA, LDLR, LECT2, LEP, LEPR, LGALS3, LGALS9B,
LGMN, LIF, LIFR, LIG1, LIG4, LILRB3, LILRB4, LIMK2, LITAF, LMO2, LNX1, LRFN2, LRMDA, LRP5, LRRK1, LSP1, LTA, LTB, LTB4R, LTBR, LUM, LYL1, LYN, LYST, MADCAM1,
MAEA, MAFG, MALT1, MAML1, MAN2A1, MAP3K14, MAP4K5, MAPK14, MAPK3, MAPKAPK2, MAPRE3, MARCHF1, MARK2, MAVS, MC4R, MCF2L, MCL1, MCM4, MCPH1, MDK, MDM2, MDM4, MECOM, MED18, MEFV,
MEIS1, MERTK, MFAP2, MFAP5, MGAT2, MGAT4B, MIER1, MIF, MINDY1, MIR122, MIR144, MIR150, MIR155, MIR181D, MIR210, MIR223, MIR451A, MITF, MLLT3, MMP12, MMP19, MMP2, MMP9, MPG, MPI,
MPIG6B, MPL, MPO, MPV17, MPZ, MPZL2, MR1, MRAS, MRC1, MRPL54, MS4A1, MSH2, MSI2, MSX2, MTARC2, MTHFD1, MTOR, MTSS1, MTTP, MTUS1, MUC2, MXD1, MYB, MYBL1, MYC,
MYCL, MYD88, MYH9, MYL12A, MYO1C, MYO1E, MYO1G, MYO9B, MYSM1, MYT1L, NAMPT, NBEAL2, NBN, NCAPH2, NCKAP1L, NCOA3, NCOR1, NCOR2, NCR1, NDFIP1, NDFIP2, NDST2, NDST3, NDUFS3, NEDD4,
NEDD4L, NEDD9, NF1, NFATC1, NFATC2, NFATC2IP, NFE2, NFE2L2, NFIL3, NFKB1, NFKB2, NFKBIA, NFKBIB, NFKBID, NGFR, NHEJ1, NIPAL3, NKX2-3, NLK, NLRC3, NLRC5, NLRP10, NLRP12, NLRP3, NLRP6,
NOD2, NOS2, NOTCH1, NOTCH2, NOTCH3, NPC1, NPC2, NPM1, NPR3, NPY1R, NPY2R, NQO1, NQO2, NR1D2, NR3C1, NRAS, NSUN2, NUP98, OED, OSMR, OTUB2, OTUD7B, OXR1, P2RX5, P2RX7,
PAG1, PARL, PARP14, PARVB, PATZ1, PAWR, PAX1, PAX5, PBX1, PCGF2, PCLAF, PCSK1, PDCD1, PDCD1LG2, PDGFB, PDGFRB, PDLIM7, PEDS1, PEX3, PF4, PFDN1, PFKM, PGM3, PHTF2, PHYKPL,
PI16, PICALM, PIGR, PIK3AP1, PIK3C2A, PIK3CD, PIK3CG, PIK3R1, PILRA, PITPNM1, PITX3, PKLR, PKN1, PKNOX1, PLA2G10, PLA2G15, PLA2G2D, PLA2G4A, PLA2G6, PLAC8, PLAT, PLAU, PLCD1, PLCG2, PLCL2,
PLEK, PLEKHG1, PLEKHM2, PLSCR1, PML, PNP, POLB, POLG, POLM, POMT1, POSTN, POU1F1, POU2AF1, POU2F2, PPIA, PPM1D, PPP1R15B, PPP3CB, PPP5C, PRDM1, PRDM16, PRDX1, PRDX2, PREX1, PRF1,
PRKAA1, PRKAB1, PRKAG1, PRKCB, PRKCD, PRKCH, PRKCQ, PRKCZ, PRKDC, PRKG1, PRMT3, PROCR, PROS1, PROX1, PRPSAP2, PRSS50, PSMB10, PSMB11, PSMB9, PSME3, PSPH, PTCH2, PTCRA, PTGDR2, PTGS2,
PTH, PTHLH, PTN, PTPN11, PTPN13, PTPN2, PTPN22, PTPN6, PTPRC, PTPRJ, PTRH2, PTTG1, PURA, PYCARD, RAB27A, RABGEF1, RABGGTA, RAC2, RAD50, RAF1, RAG1, RAG2, RALB, RANBP10, RAPGEF2,
RARRES2, RASA3, RASGRP1, RASGRP3, RASSF2, RASSF5, RB1, RBBP7, RBP1, RC3H1, REG3G, REL, RELA, RELB, RETREG3, RFX5, RGS1, RGS10, RGS13, RGS3, RGS5, RHBDD3, RHBDF1, RHBDF2, RHOF,
RHOH, RIC1, RIGI, RIOX2, RIPK1, RNASE10, RNF168, RNF8, RORC, RPA1, RPL22, RPL27A, RRAS, RRAS2, RRM2B, RTBDN, RUNX1, RUNX2, RUNX3, RUVBL2, RXFP2, S1PR1, S1PR2, S1PR5, SACK1G,
SAMD9L, SAMSN1, SAP130, SASH3, SATB1, SCARF1, SCARF2, SCMH1, SCTR, SELE, SELL, SELP, SELPLG, SEMA4D, SEMA5B, SENP1, SEPTIN8, SERPINB1, SERPINB2, SERPINE1, SERPINI2, SETD1A, SETD5, SETDB1, SETMAR,
SFN, SFRP1, SFTPD, SGMS1, SGO1, SGPL1, SH2B2, SH2B3, SH2D1A, SH2D3C, SH3BP2, SHARPIN, SHCBP1, SIAE, SIGLEC1, SIGLEC10, SIGLEC8, SIN3B, SIPA1, SIRPA, SIRT1, SIRT2, SIRT6, SIRT7, SIT1,
SLC11A2, SLC19A1, SLC19A2, SLC20A1, SLC29A3, SLC35C1, SLC37A4, SLC38A10, SLC39A3, SLC40A1, SLC4A1, SLC4A4, SLC7A1, SLCO1A2, SLX4, SMAD3, SMAP1, SMARCAL1, SMC3, SMPD1, SMS, SNAI2, SOCS1, SOCS3, SOD1,
SORBS1, SOS1, SOX13, SOX4, SP3, SPARC, SPHK1, SPHK2, SPI1, SPINK5, SPNS2, SPP1, SPPL2A, SPRED1, SPSB2, SPTA1, SPTB, SQSTM1, SRGN, SRSF4, SSBP2, ST14, ST3GAL4, ST6GAL1, ST8SIA1,
STAT1, STAT2, STAT3, STAT5A, STAT5B, STAT6, STEAP3, STEAP4, STIM1, STK17B, STK4, STX11, SUCO, SUMF1, SUZ12, SYK, SYTL1, TACC3, TAL1, TANK, TAP1, TAP2, TAPBP, TBATA, TBK1,
TBX21, TBXT, TCF12, TCF3, TCF4, TCF7, TCHP, TCIRG1, TDP2, TESPA1, TET1, TET2, TF, TFRC, TGFB1, TGFBI, TGM2, THBS1, THBS2, THEMIS, THPO, THRA, THRB, TICAM1, TIMD4,
TIMMDC1, TIMP1, TIMP2, TINF2, TIPARP, TIPE2, TLR2, TLR5, TLR7, TLR8, TLX1, TMC6, TMEM127, TMEM64, TMEM98, TMOD3, TMPRSS6, TMUB1, TNF, TNFAIP3, TNFRSF10A, TNFRSF11A, TNFRSF11B, TNFRSF13B, TNFRSF13C,
TNFRSF17, TNFRSF21, TNFRSF25, TNFRSF8, TNFSF11, TNFSF12, TNFSF13, TNFSF13B, TNFSF14, TNFSF15, TNIP1, TNRC6A, TOB2, TOM1L2, TOMM5, TOX, TP53, TP53BP1, TPMT, TPO, TPP2, TRAF1, TRAF2, TRAF3, TRAF3IP2,
TRAF3IP3, TRAF6, TRBV14, TRDMT1, TREM1, TREML1, TRIB1, TRIB2, TRPM4, TRPV5, TSC22D3, TSHR, TSPAN33, TTC7A, TTLL1, TUBB1, TUSC2, TWF1, TWSG1, TXNIP, TYROBP, UACA, UBE2B, ULK1, UNC13D,
UNC93B1, URI1, UROS, USP18, USP21, USP25, USP3, USP38, USP42, VAV1, VAV2, VCAM1, VCF1, VCP, VDR, VEGFA, VHL, VPREB1, VTCN1, WAS, WDR1, WDR37, WDTC1, WHRN, WIPF1,
WNT1, WNT4, WTAP, WWOX, XBP1, XCL1, XCR1, XPA, XPNPEP1, XRCC5, XRCC6, ZAP70, ZBTB1, ZBTB16, ZBTB46, ZBTB7A, ZBTB7B, ZC3H12A, ZC3H12D, ZC3HC1, ZDHHC13, ZEB1, ZFP36, ZFP36L2, ZFPM1,
ZNF175, ZNF205, ZNF318, ZNF335, ZP1
